Gene set: PMC6787465 F1
Species: Homo sapiens
Database: Enrichr library PFOCR Pathways 2023
Study: PMC6787465
Set type: genes read from a pathway figure of a published paper
Resource: https://pfocr.wikipathways.org/

Genes (14):
- BCR (BCR activator of RhoGEF and GTPase)
- BIK (BCL2 interacting killer)
- BLNK (B cell linker)
- BTK (Bruton tyrosine kinase)
- CD19 (CD19 molecule)
- IRF3 (interferon regulatory factor 3)
- LYN (LYN proto-oncogene, Src family tyrosine kinase)
- MAL (mal, T cell differentiation protein (MAL blood group))
- MYD88 (MYD88 innate immune signal transduction adaptor)
- NLRP3 (NLR family pyrin domain containing 3)
- PLCG2 (phospholipase C gamma 2)
- SYK (spleen associated tyrosine kinase)
- TLR2 (toll like receptor 2)
- TLR3 (toll like receptor 3)
